Compound: ICX5609096
Species: Homo sapiens
Database: Probes & Drugs

Targets (13):
- PDE4C (phosphodiesterase 4C): biochemical pActivity 5.51
- PDE4B (phosphodiesterase 4B): biochemical pActivity 5.51
- TBXAS1 (thromboxane A synthase 1): biochemical pActivity 6.66
- PDE2A (phosphodiesterase 2A): biochemical pActivity 4.6
- PDE3B (phosphodiesterase 3B): biochemical pActivity 4.3
- PDE1B (phosphodiesterase 1B): biochemical pActivity 4.85
- PDE5A (phosphodiesterase 5A): biochemical pActivity 6.58
- PTGS2 (prostaglandin-endoperoxide synthase 2): biochemical pActivity 4.29
- PDE3A (phosphodiesterase 3A): biochemical pActivity 4.3
- PDE4D (phosphodiesterase 4D): biochemical pActivity 5.51
- PTGS1 (prostaglandin-endoperoxide synthase 1): biochemical pActivity 4.29
- PDE4A (phosphodiesterase 4A): biochemical pActivity 5.51
- PDE1A (phosphodiesterase 1A): biochemical pActivity 4.85
